# vestibular schwannomatosis

Organism: Xenopus tropicalis
Source: Alliance of Genome Resources disease annotations
Evidence codes: IEA electronic annotation

A schwannomatosis characterized by bilateral vestibular schwannomas or a combination of unilateral vestibular schwannomas, non-vestibular schwannomas, meningiomas, ependymomas, and specific eye abnormalities that has material basis in heterozygous mutation in the NF2 gene on chromosome 22q12.2. Eye abnormalities include juvenile subcapsular or cortical cataract, epiretinal membrane in a person less than 40 years old, and retinal hamartoma. This disease has been revised by international consensus. It was previously referred to as neurofibromatosis 2.

Associated genes (4):
- vegfa (vascular endothelial growth factor A): implicated via orthology, IEA based on VEGFA (Hsa)
- vegfb (vascular endothelial growth factor B): implicated via orthology, IEA based on VEGFA (Hsa)
- smarcb1 (SWI/SNF related BAF chromatin remodeling complex subunit B1): implicated via orthology, IEA based on SMARCB1 (Hsa)
- nf2 (NF2, moesin-ezrin-radixin like (MERLIN) tumor suppressor): implicated via orthology, IEA based on NF2 (Hsa), Nf2 (Mmu)

Identifier: DOID:0111252
Synonyms: ACN; acoustic neurofibromatosis; BANF; Bilateral Acoustic Neurinoma; bilateral acoustic neurinomas; bilateral acoustic neurofibromatoses
Parent terms: is a acoustic neuroma; is a schwannomatosis
